Organism: Xenopus laevis
Source: Alliance of Genome Resources disease annotations
Further genes annotated only to more specific terms: 482
Evidence codes: IEA electronic annotation

Associated genes (3):
- lats1.S (large tumor suppressor kinase 1 S homeolog): implicated via orthology, IEA based on LATS1 (Hsa)
- lats2.S (large tumor suppressor kinase 2 S homeolog): implicated via orthology, IEA based on LATS2 (Hsa)
- lats2.L (large tumor suppressor kinase 2 L homeolog): implicated via orthology, IEA based on LATS2 (Hsa)

Disease: organ system benign neoplasm
A benign neoplasm that is classified by the organ system from which it is arising from.
Identifier: DOID:0060085
Parent terms: is a benign neoplasm; is a Neoplasms by Site
Child terms with annotated genes: respiratory system benign neoplasm (17); reproductive organ benign neoplasm (44); gastrointestinal system benign neoplasm (230); endocrine organ benign neoplasm (84); cardiovascular organ benign neoplasm (83); thoracic benign neoplasm (4); musculoskeletal system benign neoplasm (93); nervous system benign neoplasm (70); integumentary system benign neoplasm (53); urinary system benign neoplasm (3)
